Organism: Mus musculus
Source: Rat Genome Database disease ontology annotations
Evidence codes: IMP mutant phenotype; ISO sequence orthology

Genes annotated directly (1):
- Scn4a (sodium channel, voltage-gated, type IV, alpha): IMP PMID:21881211; ISO from CTD; ISO from OMIM; 2 more

Disease: Hypokalemic Periodic Paralysis, Type 2
Identifier: DOID:9001333
Synonyms: HOKPP2
Parent terms: is a hypokalemic periodic paralysis
